# PD082309

Organism: Homo sapiens
Source: Probes & Drugs

Targets (7):
- PDGFRB (platelet derived growth factor receptor beta): biochemical pActivity 5.92
- FGFR1 (fibroblast growth factor receptor 1): biochemical pActivity 6.04
- EGFR (epidermal growth factor receptor): biochemical pActivity 6.32
- MAPK14 (mitogen-activated protein kinase 14): biochemical pActivity 6.31
- PDGFRA (platelet derived growth factor receptor alpha): biochemical pActivity 6.3
- ABL1 (ABL proto-oncogene 1, non-receptor tyrosine kinase): biochemical pActivity 7.52
- SRC (SRC proto-oncogene, non-receptor tyrosine kinase): biochemical pActivity 6.31
